Organism: Homo sapiens
Source: GenCC gene-disease validity submissions

Genes (1):
- ZNF711 (ZFX family zinc finger ZNF711): strong (x-linked, Ambry Genetics); strong (x-linked, Labcorp Genetics (formerly Invitae)) PMID:19377476 PMID:25644381; definitive (x-linked, G2P) PMID:19377476; strong (x-linked, PanelApp Australia) PMID:19377476 PMID:27993705

Disease: intellectual developmental disorder, X-linked 97
Identifier: MONDO:0010430
